Organism: Schizosaccharomyces pombe
Source: Gene Ontology annotations
Aspect: biological process
Evidence codes: EXP inferred from experiment; IBA biological aspect of ancestor; IC inferred by curator; IEA electronic annotation; IGI genetic interaction; IMP mutant phenotype; ISO sequence orthology; ISS sequence or structural similarity; NAS non-traceable author statement; TAS traceable author statement

Genes annotated directly (18):
- alx1 (BRO1 domain-containing protein): involved in, ISS
- apl1 (AP-2 adaptor complex subunit Apl1): involved in, NAS PMID:26749213; IEA
- apl3 (AP-2 adaptor complex subunit Alp3): involved in, NAS PMID:26749213; IEA
- apl5 (AP-3 adaptor complex subunit Apl5): involved in, NAS PMID:14745133; IEA
- apl6 (AP-3 adaptor complex subunit Apl6): involved in, NAS PMID:14745133; IEA
- apm1 (AP-1 complex subunit mu): involved in, IMP PMID:17287531; IEA
- apm3 (AP-3 adaptor complex subunit Apm3): involved in, NAS PMID:14745133; IEA
- apm4 (AP-2 adaptor complex subunit Apm4): involved in, NAS PMID:26749213; IEA
- aps2 (AP-2 adaptor complex subunit Aps2): involved in, NAS PMID:26749213; IEA; IBA
- aps3 (AP-3 adaptor complex subunit Aps3): involved in, NAS PMID:14745133; IEA; IBA
- gef3 (RhoGEF for Cdc42/Rho3/Rho4 (Gef3)): involved in, IMP PMID:24947517
- gyp10 (GTPase-activating protein Gyp10): involved in, IGI with exo70 PMID:16291723; IEA
- mil1 (protein Mil1): involved in, TAS PMID:26658609
- SPOM_SPCC297.05 (diacylglycerol-binding protein): involved in, ISS
- tbc13 (GTPase-activating protein): involved in, ISS
- tlg2 (SNARE protein Tlg2): involved in, IC; IEA
- vps17 (retromer complex subunit Vps17): involved in, IMP PMID:15189449
- vps5 (retromer complex subunit Vps5): involved in, IMP PMID:15189449

Genes annotated directly: involved in, IEA (44):
- hse1 (ESCRT-0 subunit protein HSE1)
- vps41 (HOPS complex subunit Vps41)
- psy1 (plasma membrane SNARE Psy1)
- tlg1 (SNARE protein Tgl1)
- nbr1 (protein Nbr1)
- aut12 (autophagy associated protein Aut12)
- sec27 (coatomer beta' subunit protein)
- sed5 (SNARE protein Sed5)
- sft2
- erv14 (cornichon family protein Erv14)
- sec21 (coatomer gamma subunit Sec21)
- lsb5 (protein lsb5)
- got1
- cop1 (coatomer alpha subunit protein)
- clc1 (clathrin light chain Clc1)
- syb1 (synaptobrevin family receptor)
- sly1 (SNARE-binding protein Sly1)
- ent1 (epsin)
- pep12 (SNARE Pep12)
- trs20 (TRAPP complex subunit Trs20)
- bet5 (TRAPP complex subunit Bet5)
- ypt5 (GTPase Ypt5)
- ent3 (ENTH/VHS domain-containing protein Ent3)
- pep3 (ubiquitin-protein ligase E3)
- vps3 (GTPase regulator Vps3)
- vps32 (ESCRT-III subunit protein Vps32)
- bos1 (SNARE protein Bos1)
- chc1 (clathrin heavy chain Chc1)
- gga22 (adaptin)
- trs23 (TRAPP complex subunit Trs23)
- vsl1 (SNARE protein Vam7)
- sec26 (coatomer beta subunit Sec26)
- shu1 (protein Shu1)
- apl4 (AP-1 complex subunit gamma)
- yap18 (ENTH/VHS domain protein)
- sst4 (ESCRT 0 complex subunit sst4)
- apl2 (AP-1 adaptor complex beta subunit Apl2)
- vps11 (HOPs complex subunit Pep5/Vps11)
- myo1 (myosin I myo1)
- SPOM_SPAC16A10.03C (Pep5/Vps11-like zinc finger domain-containing protein)
- cor1 (cornichon family protein)
- vti1 (SNARE protein Vti1)
- gga21 (adaptin family protein)
- efm4 (methyltransferase Efm4)

Genes annotated directly: involved in, IBA (11):
- arf1 (ADP-ribosylation factor-like protein Arf1)
- arf6 (ADP-ribosylation factor-like protein Arf6)
- gdi1 (GDP dissociation inhibitor Gdi1)
- mrs6 (Rab geranylgeranyltransferase escort protein)
- pob1 (Boi family protein)
- rcr1 (protein Rcr1)
- SPOM_SPBC32F12.12C (TVP18p family protein)
- srp102 (signal recognition particle receptor beta subunit Srp102)
- syt22 (guanyl-nucleotide exchange factor)
- tvp15 (COPI-coated vesicle-associated protein)
- tvp23

Genes annotated directly: involved in, IEA; IBA (6):
irc6, sec1, vam6, vas2, vps33, vps45

Genes annotated directly: involved in, IEA; ISO (4):
muk1, ykt6, vps901, yip5

Genes annotated directly: involved in, NAS (7):
- SPOM_SPAC23D3.03C (GTPase-activating protein)
- gyp2 (GTPase-activating protein Gyp2)
- SPOM_SPCC663.18 (GTPAse-interacting protein)
- SPOM_SPBC1778.09 (GTPase-activating protein)
- cnt5 (centaurin Cnt5)
- SPOM_SPAC4G8.04 (GTPase-activating protein)
- SPOM_SPBC215.01 (GTPase-activating protein)

Genes annotated directly: involved in, ISO (6):
- gyp1 (GTPase-activating protein Gyp1)
- gyp7 (GTPase-activating protein Gyp7)
- ksh1 (protein ksh1)
- mug64 (BAR domain-containing protein)
- SPOM_SPBC1711.09C (SNARE-associated protein)
- SPOM_SPBC18H10.05 (WD repeat-containing protein)

Shown not to apply (1):
- myo51 (myosin type V): involved in, EXP PMID:41335110

Complexes and other annotated entities (2):
- Adaptor complex AP-2: involved in, NAS PMID:26749213
- Adaptor complex AP-3: involved in, NAS PMID:14745133

Further genes annotated to more specific terms (210):
act1, aly1, aly2, aly3, any1, any2, arc1, arc2, arc3, arc4, arc5, arp2, arp3, atg20, atg24, atg2402, atg6, avl9, bch1, bet1, bet3, bet4, bro1, btn1, bzz1,
cdc42, cfr1, cnt6, cog1, cog2, cog3, cog4, cog5, cog6, cog8, coy1, did2, did4, dip1, dnf1, dop1, dot2, drp1, dss4, ear1, ede1, emp24, emp46, emp70, end3,
end4, erd1, erd101, erd2, erp2, erp5, erv25, erv29, erv41, erv46, exo70, exo8, fim1, fsv1, gea1, gef1, glo3, gos1, gpp74, grp1, grp2, gyp3, hrf1, ist1, lsb4,
mrl1, mso1, mug137, mug170, mug184, mvp1, myo52, neo1, new20, osh2, osh3, osh6, pal2, pan1, pdh1, pep7, pof6, pub1, rav1, rer1, ret2, ret3, rga7, rgp1, ric1,
rng10, rod1, rud3, ryh1, sar1, scd1, sec10, sec13, sec15, sec16, sec17, sec18, sec2, sec20, sec22, sec2302, sec231, sec24, sec28, sec3, sec31, sec39, sec5, sec6, sec71,
sec72, sec73, sec74, sec8, sec9, sfb3, sft1, shd1, sip1, snx3, snx41, spo14, spo20, spo3, SPOM_SPAC1805.10, SPOM_SPAC1F5.03C, SPOM_SPAC23D3.13C, SPOM_SPAC26H5.07C, SPOM_SPAC644.13C, SPOM_SPAC6F6.13C, SPOM_SPAC824.09C, SPOM_SPAC8E11.05C, SPOM_SPBC18A7.02C, SPOM_SPBC19C2.10, SPOM_SPBC32H8.01C,
SPOM_SPBC557.05, SPOM_SPBC887.12, SPOM_SPCC126.08C, SPOM_SPCC61.04C, SPOM_SPCC613.03, SPOM_SPCC622.14, sro7, sst2, sst6, svp26, syp1, tca17, tda3, tmf1, tre1, trs120, trs130, trs31, trs33, trs65, ubc4, ubi1, ucp7, ucp8, ufe1,
use1, uso1, vps1, vps10, vps1302, vps15, vps16, vps20, vps24, vps25, vps26, vps28, vps29, vps35, vps36, vps38, vps4, vps51, vps52, vps53, vps54, vps55, vps60, vps68, vps8,
vrp1, vta1, wsp1, yip3, ync13, yos1, ypt1, ypt2, ypt3, ypt4

GO term: vesicle-mediated transport
A cellular transport process in which transported substances are moved in membrane-bounded vesicles; transported substances are enclosed in the vesicle lumen or located in the vesicle membrane. The process begins with a step that directs a substance to the forming vesicle, and includes vesicle budding and coating. Vesicles are then targeted to, and fuse with, an acceptor membrane.
Identifier: GO:0016192
Synonyms: vesicle transport; vesicular transport
Parent terms: is a transport; is a cellular process
Child terms with annotated genes: exocytosis (31); receptor-mediated endocytosis (51); vesicle budding from membrane (14); vesicle fusion (24); endosomal transport (76); vesicle cargo loading (6); SNARE complex disassembly (2); late endosome to vacuole transport (42); Golgi vesicle transport (127); multivesicular body sorting pathway (21); vesicle uncoating (3); vesicle-mediated transport to the plasma membrane (34)
